Organism: Homo sapiens
Source: DSigDB
Evidence: ChEMBL activity

Targets (2):
- CYP2D6 (cytochrome P450 family 2 subfamily D member 6 (gene/pseudogene)): AC50 7.94 nM; AC50 6309.57 nM; Potency 7.9 nM; Potency 6309.6 nM
- THRB (thyroid hormone receptor beta): Potency 63.1 nM

Compound: Quinine
